GO term: nucleosome assembly
Species: Candida albicans SC5314
Database: Gene Ontology annotations
Description: The aggregation, arrangement and bonding together of a nucleosome, the beadlike structural units of eukaryotic chromatin composed of histones and DNA.
Identifier: GO:0006334
Synonyms: nucleosome modeling
Parent terms: is a nucleosome organization; is a protein-DNA complex assembly; part of chromatin organization
Aspect: biological process
Evidence codes: IBA biological aspect of ancestor; IEA electronic annotation

Genes annotated directly (3):
- ASF1 (nucleosome assembly factor): acts upstream of or within, IEA
- CAALFM_C504640CA (uncharacterized protein): acts upstream of or within, IEA | involved in, IBA
- HHO1 (histone): acts upstream of or within, IEA

Genes annotated directly: involved in, IBA (5):
CAALFM_C307630CA, CAC1, CAC2, HHF1, NAP1
